nucleosome-dependent ATPase activity (GO:0070615)
Drosophila melanogaster, FlyEnrichr library GO Molecular Function 2018

Set type: genes annotated to a Gene Ontology molecular function

Genes (10):
Acf, Caf1-55, Chd3, Chrac-14, Chrac-16, E(bx), Iswi, MEP-1, Mi-2, Nurf-38
